Organism: Saccharomyces cerevisiae S288C
Source: Saccharomyces Genome Database phenotype annotations

Genes whose perturbation gives this phenotype (38):
- AAN1 (Aan1p): null, homozygous diploid, competitive growth, growth for 20 generations PMID:16121259
- ABZ2 (aminodeoxychorismate lyase ABZ2): null, homozygous diploid, competitive growth, growth for 5 generations PMID:16121259
- COG7 (Golgi transport complex subunit COG7): null, homozygous diploid, competitive growth, growth for 20 generations PMID:16121259
- CSM2 (Csm2p): null, homozygous diploid, competitive growth, growth for 20 generations PMID:16121259; null, homozygous diploid, competitive growth, growth for 5 generations PMID:16121259
- DDC1 (Ddc1p): null, homozygous diploid, competitive growth, growth for 20 generations PMID:16121259
- ECM22 (Ecm22p): null, homozygous diploid, competitive growth, growth for 5 generations PMID:16121259
- ELG1 (Elg1p): null, homozygous diploid, competitive growth, growth for 20 generations PMID:16121259
- HFM1 (DNA helicase): null, homozygous diploid, competitive growth, growth for 5 generations PMID:16121259
- HTZ1 (histone H2AZ): null, homozygous diploid, competitive growth, growth for 5 generations PMID:16121259
- LRS4 (Lrs4p): null, homozygous diploid, competitive growth, growth for 20 generations PMID:16121259
- LTE1 (mitotic regulator LTE1): null, homozygous diploid, competitive growth, growth for 20 generations PMID:16121259
- MEC3 (Mec3p): null, homozygous diploid, competitive growth, growth for 20 generations PMID:16121259
- MMS2 (E2 ubiquitin-conjugating protein MMS2): null, homozygous diploid, competitive growth, growth for 20 generations PMID:16121259
- MMS4 (Mms4p): null, homozygous diploid, competitive growth, growth for 20 generations PMID:16121259; null, homozygous diploid, competitive growth, growth for 5 generations PMID:16121259
- MPH1 (3'-5' DNA helicase): null, homozygous diploid, competitive growth, growth for 20 generations PMID:16121259; null, homozygous diploid, competitive growth, growth for 5 generations PMID:16121259
- MUS81 (Mus81p): null, homozygous diploid, competitive growth, growth for 20 generations PMID:16121259; null, homozygous diploid, competitive growth, growth for 5 generations PMID:16121259
- POL32 (DNA polymerase delta subunit POL32): null, homozygous diploid, competitive growth, growth for 5 generations PMID:16121259
- PPH3 (phosphoprotein phosphatase PP4 catalytic subunit PPH3): null, homozygous diploid, competitive growth, growth for 20 generations PMID:16121259
- PSY2 (Psy2p): null, homozygous diploid, competitive growth, growth for 20 generations PMID:16121259
- PSY3 (Psy3p): null, homozygous diploid, competitive growth, growth for 20 generations PMID:16121259
- RAD17 (Rad17p): null, homozygous diploid, competitive growth, growth for 20 generations PMID:16121259
- RAD18 (E3 ubiquitin-protein ligase RAD18): null, homozygous diploid, competitive growth, growth for 5 generations PMID:16121259
- RAD24 (Rad24p): null, homozygous diploid, competitive growth, growth for 20 generations PMID:16121259
- RAD5 (DNA helicase RAD5): null, homozygous diploid, competitive growth, growth for 20 generations PMID:16121259; null, homozygous diploid, competitive growth, growth for 5 generations PMID:16121259
- RAD51 (recombinase RAD51): null, homozygous diploid, competitive growth, growth for 5 generations PMID:16121259
- RAD54 (DNA-dependent ATPase RAD54): null, homozygous diploid, competitive growth, growth for 5 generations PMID:16121259
- RAD55 (putative DNA-dependent ATPase RAD55): null, homozygous diploid, competitive growth, growth for 5 generations PMID:16121259
- RAD59 (Rad59p): null, homozygous diploid, competitive growth, growth for 20 generations PMID:16121259; null, homozygous diploid, competitive growth, growth for 5 generations PMID:16121259
- RAD6 (E2 ubiquitin-conjugating protein RAD6): null, homozygous diploid, competitive growth, growth for 5 generations PMID:16121259
- RAD9 (chromatin-binding protein RAD9): null, homozygous diploid, competitive growth, growth for 20 generations PMID:16121259
- RXT3 (Rxt3p): null, homozygous diploid, competitive growth, growth for 20 generations PMID:16121259
- SCJ1 (Scj1p): null, homozygous diploid, competitive growth, growth for 20 generations PMID:16121259
- SHU2 (Shu2p): null, homozygous diploid, competitive growth, growth for 20 generations PMID:16121259
- SRS2 (DNA helicase SRS2): null, homozygous diploid, competitive growth, growth for 5 generations PMID:16121259
- SWC5 (Swc5p): null, homozygous diploid, competitive growth, growth for 5 generations PMID:16121259
- YBR099C: null, homozygous diploid, competitive growth, growth for 20 generations PMID:16121259; null, homozygous diploid, competitive growth, growth for 5 generations PMID:16121259
- YJR018W: null, homozygous diploid, competitive growth, growth for 5 generations PMID:16121259
- YLR252W: null, homozygous diploid, competitive growth, growth for 20 generations PMID:16121259

Phenotype: resistance to chemicals: decreased (streptozocin)
Parent terms: is a resistance to chemicals: decreased
